Organism: Homo sapiens
Source: GeneSigDB
Tissue: Lymphoma
Study organism: Human
Platform: affy_U133Plus2
Source paper: PMID 19797726, Table2a1

Genes (11):
MS4A1, CD19, CD79A, BCL11A, CEP43, FCER2, PAX5, CD79B, CD22, BANK1, FCRL1

Signature: Lymphoma_VanLoo09_11genes
Table 2A. A selection of genes differentially expressed between NLPHL and THRLBCL (P<0.001)  expressed at higher levels in NLPHL
